Transcription factor: KMT2A (lysine methyltransferase 2A)
Species: Homo sapiens
Database: ChEA3 tissue library, osteoblast
Content: genes co-expressed with the factor in samples of this tissue

Co-expressed genes (300):
ARID2, NR2C2, BPTF, RFX7, KAT6A, EP300, ANKRD17, ICE1, ASH1L, RBM12B, TAOK1, RBFOX2, SETD2, SMG1, PCNX1, PRR14L, LCOR, NSD3, NIPBL, KMT2C, HUWE1, FRYL, BRD10, TNKS, PDS5A,
ATXN7, GAPVD1, ZNF594, NSD1, CLASP1, SETD5, USP24, NF1, UBE4A, WWC2, PHIP, ZNF292, MAP3K2, AHNAK, CHD8, WDFY3, ZNF148, MYO9A, PTAR1, RAPGEF2, PKN2, ZC3H11A, MON2, IQGAP1, ZMYM4,
UBE3A, NRIP1, ZNF518A, GPATCH2L, INO80D, PDE7A, CASD1, KMT2E, BRAF, ZNF354C, CEP350, FKBP15, LMTK2, INTS2, SCAF8, PBRM1, RAPGEF6, SP1, NUFIP2, NCOA1, UBN2, AKAP11, ZNF318, SBNO1, CASK,
TRIP12, PHC3, KLHDC10, PCNT, MED13, CDK12, USP34, MTX3, RANBP2, HECTD1, MED23, RLF, LCA5, TAF1, BTAF1, HEATR5B, BMPR2, FOXJ3, RIF1, DENND11, SOCS6, DENND4C, ARFGEF1, BAG5, INO80,
PAXIP1, SMARCAD1, SPIN1, TASOR, CRYBG3, UBR5, KRIT1, FBXO21, ZKSCAN8, TET2, RALGAPA2, ZYG11B, TRAPPC11, SMCHD1, MKLN1, USP47, RNMT, DNAJC27, UBR4, BICRAL, ZNF736, TMCC1, POU2F1, ATG2B, RBM26,
SCAF11, SMAD5, SON, ZFP62, RBM33, ZNF236, ARID4B, REV1, ZNF441, CCDC88A, CHD9, JMJD1C, LTN1, ZNF304, CHD2, ZNF780B, TET1, SH3GL1P1, TRRAP, MSL2, ERCC6L2, PRDM10, SLC25A36, USP9X, FER,
CHD4, AFF4, ATP7A, ZNF12, FAM193A, SLF2, ALMS1, ZNF623, CEP295, PFN1P2, SPTBN1, CEP85L, THOC2, CMTR2, RUFY2, ZFP30, GPATCH8, AKAP9, ZBTB1, ARHGAP32, SAMD8, UFL1, FAM168A, VPS13D, TTBK2,
MTMR3, PIKFYVE, MIB1, CDK13, ZXDB, SOS2, SPAG9, XPO4, NOTCH2, TTC3, RPS6KA3, MACF1, ANKIB1, BCLAF1, HMBOX1, RSBN1, SOS1, SPTAN1, ZMYM2, ARHGAP35, DYNC1H1, PUM1, SPOPL, MAP3K4, KIAA0232,
CNOT1, KDM5A, CAND1, ASB7, EXOC8, ZZEF1, SECISBP2L, TNKS2, APPL1, MIDEAS, GLG1, TMEM248, MRPS31P5, FRS2, ASXL2, STRN, BOD1L1, KLHL12, NHLRC2, ANKRD12, DDX6, DICER1, BLTP1, BMS1P2, NKTR,
ZBTB40, ZCCHC14, RIC1, ANKFY1, NCOR1, ZNF280C, CNOT6L, RNF111, ZNF708, EEA1, GIT2, ATRN, CAMSAP2, SETX, DIP2A, PIP4K2B, PAN3, DNAJC16, ZNF800, ALG10B, SRPK2, CCNT2, ZC2HC1A, CCNT1, TMED8,
ZNF658, ETAA1, EPM2AIP1, REST, LPGAT1, KCTD3, S100PBP, AP1G1, AGO4, ZBTB11, CSDE1, WDR35, SIKE1, CENPC, TRIM33, DMXL1, XRN1, QKI, PPM1A, MIA3, NBPF1, ZFYVE9, ZBTB41, ECPAS, LINS1,
SYNE1, ZBTB14, IBTK, KIDINS220, UBR3, CAST, TRIP11, ZSCAN20, UBR2, TNPO3, ZBTB37, LARP4B, SHPRH, CEP290, BCAT1, DNAJC13, YOD1, AASDH, ZNF638, IFT70A, TBC1D5, FAT1, PCM1, KIF1B, ZNF75D
